factor V deficiency
Caenorhabditis elegans, Alliance of Genome Resources disease annotations

A deficiency of blood coagulation factor V (known as proaccelerin or accelerator globulin or labile factor) leading to a rare hemorrhagic tendency known as Owren's disease or parahemophilia. It varies greatly in severity. Factor V deficiency is an autosomal recessive trait. (Dorland, 27th ed)

Identifier: DOID:2216
Synonyms: Factor V Deficiencies; hereditary hypoproaccelerinaemia; labile deficiency; labile factor deficiencies; Labile Factor Deficiency; LOW FACTOR V
Parent terms: is a autosomal recessive disease; is a hemorrhagic disease; is a Inherited Blood Coagulation Disease; is a Coagulation Protein Disorders
Evidence codes: IEA electronic annotation

Associated genes (4):
- ile-1 (L-type lectin-like domain-containing protein): implicated via orthology, IEA based on LMAN1 (Hsa)
- mlt-11 (Papilin): marker via orthology, IEA based on TFPI (Hsa)
- tag-290 (BPTI/Kunitz inhibitor domain-containing protein): marker via orthology, IEA based on TFPI (Hsa)
- Y55F3BR.2 (BPTI/Kunitz inhibitor domain-containing protein;EB domain-containing protein): marker via orthology, IEA based on TFPI (Hsa)
